GO term: vesicle organization
Species: Schizosaccharomyces pombe
Database: Gene Ontology annotations
Description: A process that is carried out at the cellular level which results in the assembly, arrangement of constituent parts, or disassembly of a vesicle.
Identifier: GO:0016050
Synonyms: vesicle organisation
Parent terms: is a organelle organization
Child terms with annotated genes: vesicle budding from membrane (14); vesicle coat assembly (3); vesicle fusion (24); endosome organization (5)
Aspect: biological process
Evidence codes: IBA biological aspect of ancestor; IEA electronic annotation

Genes annotated directly (2):
- sar1 (Arf family GTPase SAR1): involved in, IBA
- ypt5 (GTPase Ypt5): involved in, IEA

Further genes annotated to more specific terms (42):
- atg15 (autophagy-associated lipase Atg15)
- bos1 (SNARE protein Bos1)
- fsv1 (SNARE Stx8)
- glo3 (ARF GTPase-activating protein)
- gos1 (SNARE protein Gos1)
- gpp74 (VPS74p family protein)
- lsb6 (1-phosphatidylinositol 4-kinase Lsb6)
- pep12 (SNARE Pep12)
- pep3 (ubiquitin-protein ligase E3)
- pep7 (FYVE tethering component Pep7)
- pob1 (Boi family protein)
- psy1 (plasma membrane SNARE Psy1)
- sec13 (GATOR2-SEACAT complex/COPII-coated vesicle component/nuclear pore outer ring WD repeat protein Sec13)
- sec16 (multidomain vesicle coat component Sec16)
- sec22 (SNARE protein Sec22)
- sec2302 (COPII cargo receptor subunit Sec23b)
- sec231 (COPII cargo receptor subunit Sec23a)
- sec24 (coincidence detector Sec24/Sfb2 subunit)
- sec31 (COPII-coated vesicle-associated protein Sec31)
- sec9 (protein transport protein)
- sed5 (SNARE protein Sed5)
- sfb3 (COPII-coated vesicle-associated protein Sfb3)
- spo3 (sporulation protein Spo3)
- SPOM_SPAC16A10.03C (Pep5/Vps11-like zinc finger domain-containing protein)
- SPOM_SPCC61.04C (Rab GTPase-binding protein)
- SPOM_SPCC622.14 (GTPase-activating protein)
- syb1 (synaptobrevin family receptor)
- tlg1 (SNARE protein Tgl1)
- tlg2 (SNARE protein Tlg2)
- uso1 (ER to Golgi tether Uso1)
- vps11 (HOPs complex subunit Pep5/Vps11)
- vps20 (ESCRT-III subunit protein VPS20)
- vps3 (GTPase regulator Vps3)
- vps32 (ESCRT-III subunit protein Vps32)
- vps41 (HOPS complex subunit Vps41)
- vps60 (sorting protein Vps60)
- vps8 (WD repeat-containing protein Vps8)
- vsl1 (SNARE protein Vam7)
- vti1 (SNARE protein Vti1)
- yap18 (ENTH/VHS domain protein)
- ykt6 (SNARE protein Ykt6)
- ypt2 (GTPase Ypt2)
